# 5'-3' DNA exonuclease activity

Organism: Caenorhabditis elegans
Source: Gene Ontology annotations
Aspect: molecular function
Evidence codes: IBA biological aspect of ancestor; IEA electronic annotation

Catalysis of the sequential cleavage of mononucleotides from a free 5' terminus of a DNA molecule.

Genes annotated directly (2):
- exo-1 (Exonuclease 1): enables, IEA; IBA
- mrt-1 (5' exonuclease Apollo): enables, IBA

Further genes annotated to more specific terms (1):
- C27H6.9 (Mitochondrial genome maintenance exonuclease 1)

Identifier: GO:0035312
Synonyms: 5'-3' exodeoxyribonuclease activity
Parent terms: is a 5'-3' exonuclease activity; is a DNA exonuclease activity, producing 5'-phosphomonoesters
Child terms with annotated genes: single-stranded DNA 5'-3' DNA exonuclease activity (1)
